Disease: Hypoplastic pelvis
Species: Homo sapiens
Database: DisGeNET, all sources
UMLS: C3536734
Class: Anatomical Abnormality

Score 0.1 to 0.3 (15):
- ERCC8 (ERCC excision repair 8, CSA ubiquitin ligase complex subunit)
- COL2A1 (collagen type II alpha 1 chain)
- ERCC6 (ERCC excision repair 6, chromatin remodeling factor)
- NEK1 (NIMA related kinase 1)
- WNT3 (Wnt family member 3)
- WNT7A (Wnt family member 7A)
- CUL7 (cullin 7)
- OBSL1 (obscurin like cytoskeletal adaptor 1)
- POC1A (POC1 centriolar protein A)
- NSDHL (NAD(P) dependent 3-beta-hydroxysteroid dehydrogenase NSDHL)
- PORCN (porcupine O-acyltransferase)
- CCDC8 (coiled-coil domain containing 8 subunit of 3M complex)
- KLC4 (kinesin light chain 4)
- CEP120 (centrosomal protein 120)
- RSPO2 (R-spondin 2)
